Organism: Homo sapiens
Source: ChEA3 tissue library, brain
Content: genes co-expressed with the factor in samples of this tissue

Co-expressed genes (300):
ARIH2P1 CALR4P OTC RP1-305G21.1 MS4A15 GOLGA8O RP11-263C16.2 RP11-429P7.1 KRT9 GJE1 NKX2-6 ANAPC10P1 YPEL5P3 AK2P2 CTD-2315A10.2 TMEM143 CRYGC CTD-3148I10.9 PHB1P1 SDR9C7 ATP5MGP6 RP11-104D21.2 EIF4BP5 THRSP HERC2P7
RPL36AP15 PRAMEF18 MRPS36P4 ALG1L7P EBAG9P1 RP11-533K11.1 OSTCP6 GAGE10 PRSS44P SLCO1B1 RP11-417N10.3 MRM3P2 RP1-180M12.1 NEPNP RP11-175G14.2 PTPN2P1 LDHBP2 CTB-167G5.7 HADHAP1 CHCHD2P2 LRRTM4 PPP1R8P1 AC092646.2 BRS3 ETNK2
IMMTP1 MMS19 RP11-299J3.6 RP11-40G16.1 RPL26P9 RPS10P18 OR51B2 RP4-631H13.5 ZBTB39 RP11-578F21.1 RP11-532F6.2 LCE4A KRT8P24 FAAH2 GOLGA8IP RP1-161C16.1 CHIA ERVFRD-3 CTD-2299I21.1 CYB561A3 FADS2B RP11-690C23.5 CTD-2224J9.8 ZNF778 NMD3P2
BOD1L1 PBX2P1 FAM117B OSTCP4 CNN2P4 PRR23C RGPD2 GAPDHP19 AC226119.4 RP11-753E22.3 RP13-177J6.4 GIP BNIP3P8 RP11-56B16.2 HSD3BP4 UTP6 CTD-2049O17.1 NIPSNAP3A LDHB WNK3 CTD-2218G20.1 CBLIF SUMO1P2 TNFRSF10C DBX1
FGF10 KCNA7 RPL12P40 ARSK ST13P14 SLC25A46 EPX USP9YP10 ANKRD36P1 CTC-287O8.1 FGD4 SSX2 OVCH2 DNAJC16 USP9YP26 RP11-236P24.1 BEND3P2 RP4-665N4.4 NF1P7 PAICSP3 UBE2NP1 CTA-85E5.6 SNX25P1 OSGEPL1 HMGA1P2
RP11-410C4.1 GRHL1 GAPDHP24 PSMB5 RP11-644F5.10 DFFB STAC3 RHEBL1 STYXL1 CLEC4A PI4K2B KRT8P2 HOATZ RPL6P29 CTD-2323K18.2 RP11-510I6.2 BATF2 NHLRC3 RP11-546M4.1 CTB-85P21.1 CTD-2372A4.1 IFNL3P1 GOLGA6C ARID3C EIF3EP1
LYG1 AC098824.6 ANGPTL6 ACOD1 RP11-361M10.4 KRT8P48 GYG1P2 RBM4B TADA1 H2AC9P TOX3 RP11-759F5.1 MTPAP AC079907.1 LDHAP1 RPS20P21 KDM3A RP3-481A17.1 RARRES1 GUCD1 BACH2 COPS4 GDI2 RP3-369A17.2 RP1-121G13.3
GSDME RP11-213G2.5 AC007347.1 KCTD9P6 RP4-730K3.3 POTEM THYN1 ZNF780A AC016629.7 RBM22 NONO RP11-359H18.2 GHR CLDN12 GSX2 TMEM267 ESPN NBAS RP11-295P9.13 RP11-544O24.2 TPMTP2 HNRNPA1P68 MIEF1 CABP2 CBX5
CPLX3 GOLT1A SLC35F4 RP4-597J3.1 MRM3 NME1-NME2 ATP6V0B HNRNPA1P42 ZNF512 AC073410.1 FAM124B UPF3AP1 ZNF296 EIF4EBP1P1 ANKDD1B CTD-2298J14.1 ARF4P3 ENTPD1 ENO1 ZNF484 PEX11G POTEG UPF3AP2 MORF4L1 RP11-178A10.3
ACP4 SETP14 CTD-2015H6.2 RP11-347H15.3 ZBED5 EYA3 NUDT19 RP11-288E14.2 RP3-468K18.6 AGK RP11-81A1.3 RP11-673D15.9 RP11-443F16.1 RPL21P107 RPL31P58 CFAP97 LINS1 DAB1 BET1 INTS8 PPIAP1 RP11-546B8.1 RP11-793H13.12 XPNPEP1 MCRIP2
NUBPL NRBF2 RP11-511B23.4 AIMP2 RP11-215D10.1 AC115115.4 CHD7 DLD AC009948.7 RP11-115C21.4 RP11-58A11.2 PSMB6 PBLD RP11-82O19.2 SPATA33 OR10AD1 TRPV1 LMNTD1 THRAP3 SEC22A TMEM191C CPB2 AC093642.5 EEF1GP1 ZKSCAN1
SUMO2P17 GCSHP1 RP11-56P9.4 ZNF638 CCL16 PGBD4P3 RBM15 SPMIP2 RP11-146F11.2 GTF2E2 FNIP2 ZNF140 ADNP TAS2R10 CBFA2T2 SLC8A3 PSMG2 COX6CP6 PPP1R9A AL132640.1 COPS3 PCDHA7 SAMTOR PRSS45P TMCO2

Transcription factor: ZNF582 (zinc finger protein 582)
